Organism: Homo sapiens
Source: Harmonizome dataset DisGeNET Gene-Disease Associations
Set type: disease
Association: gene-disease associations curated from genetic association studies
Measurement: genetic association by data aggregation from genome-wide association and other genetic association studies

Genes (398):
ANTXR2, PPIP5K1, PARP1, CDK1, GGTLC3, IL17RA, CDH1, LOC102723971, JUNB, ATR, RPE65, PLCE1, FHIT, KLRD1, HSPB2, MGMT, CD40, PDAP1, ACTG1, KIR3DL1, SYK, MOK, SFN, SDCBP, HRAS,
HLA-DQB2, MARVELD2, PGR, TLR9, GSTT1, SALL3, STK11, YAP1, MIF, SERPINB4, TLR8, KLRC2, CA9, CLSPN, PMEL, FUS, IL33, SULT2A1, NT5E, CD68, CIB1, PSMB8, PTHLH, MFGE8, HSPB1,
HLA-DQA1, PIK3CD, TNC, MYCBP2, TNF, FAS, MICA, MRC1, IFNG, DGCR8, TICAM2, GSTP1, MGP, HLA-DQB1, APC, CDK6, BCL2, CXCL10, IL2, RRS1, FGFR2, VIM, B3GNT3, CXCL8, GSTM1,
THBS1, MT2A, RHBDL1, S100A10, SRSF2, SPARC, GHRHR, HPGDS, ERBB3, RNASEL, ID1, MTPAP, SERPIND1, SOX2, PAPOLA, SOCS1, TMED7, TFRC, IGFBP3, NR0B2, PPP1R14B, CFLAR, DEFB4A, MLH3, RELA,
CKAP4, TDO2, CCR2, ARHGEF7, PTGS2, HLA-E, PSMB9, HSP90B1, DNAJA4, KIF20A, MT-CO2, MMP8, KRT19, BAX, CHEK2, CA2, TLR4, PTK2B, CCL5, JUN, MIB1, PDLIM7, DHDH, CCL20, RBM45,
ISG15, REG3A, PTPN6, APOBEC3A, TPT1, EGFR, FLNB, SMAD3, LIMD1, LCN2, PRNP, PDXP, MPG, BUB1B, LPIN1, RAB40B, AGA, CEMIP, S100B, VEGFA, AKT1, POLD1, PSMD9, CHEK1, TIAM1,
GEM, IFNA1, CDC25A, CBLIF, AGRP, GNAS, JAG1, DNMT1, IL17A, OR2AG1, PISD, FLG, PSMA1, CD83, APOBEC3G, IL10, CCL22, GSTM2, DOCK8, CDKN3, NFKBIA, LIG4, CCR5, HSPB3, LYPD5,
TGFB1, ENTPD1, BRMS1, ZNRD2, PCNA, RP9, CTSB, HSPD1, CYP2E1, RASSF1, STAT3, TP53, CD82, USO1, PLAA, CFTR, PEG3, FGF3, AGER, CDKN2A, SLC25A20, SPINT2, CCL2, PAX1, SH3GL2,
KRAS, GORASP1, CD63, RINT1, TLR3, VAMP7, TNFRSF1B, SLC52A3, POLI, CAV1, IFNL4, SEC14L2, ERBB4, DPH1, CIP2A, FCGBP, JUND, IFNL3, HOXB2, GNAO1, RBMX2, MBL2, MTHFR, NFKB1, BMI1,
NXF1, BECN1, TMC8, CDK9, KIT, SMUG1, CYP1A1, GGT1, IL1B, IFNA13, NELL1, FOXP3, AMACR, HLA-C, ITGA6, STING1, IL1A, MRPS30, ERBB2, EVC2, PTPN11, HMGB1, WNT11, TMED7-TICAM2, PTTG1IP,
CXCL12, RB1, DEFB104A, BAG1, TLR2, BRAF, MDM2, DCTN6, CLCN3, AIM2, VTCN1, RRBP1, SERPINB3, PYCARD, E2F1, MMP11, CASP8, METTL9, CALR, SLC12A9, MLH1, CCL11, ANXA2, NCR1, ATAD3A,
MMP2, IFI27, DEFB104B, STIL, MUTYH, IL6, FOXC2, ARRDC3, CRP, PIK3CA, SOS2, DAPK1, CUL2, BRD4, DEFB4B, CDKN1A, FOSL2, SPP1, CYP1B1, PIK3CB, MMP9, ANXA5, ASCC1, CD163, IL18,
ESR1, ASAP1, MTREX, RBM25, XRCC1, ASAP2, INTS2, PIK3CG, PTEN, IFI16, PTCH1, IL4, RARA, MYC, TLR7, IL19, ANXA3, FOSB, CD274, SELE, CDKN1B, CXCR4, WNK1, FGFR1, S100A1,
MTOR, RETN, TERT, RNPS1, TYMS, HSPB6, HLA-A, MSH2, DCT, MKI67, ZNF395, SDC1, OGG1, SERPINB2, RHOH, TAP2, ADH1C, TP73, ACP3, DNMT3B, TFPI2, ZAP70, ARTN, COMMD3-BMI1, REV1,
PGPEP1, HLA-DRB1, ATM, MTA1, IFNA2, SMG1, ENO1, CSF2, APOBEC3B, TP63, PDCD6IP, DEK, PML, CDK4, NQO1, MRE11, TAP1, SLPI, CDKN2B, DEFB1, TSG101, MCL1, CTNNB1, BTG3, CCND1,
TMC6, MMP12, HOXB13, DUT, TIMP3, HLA-G, STS, UVRAG, STMN1, ARHGAP24, FOS, CCNA1, PECAM1, IFNB1, EP300, TCHP, FGFR4, SYT1, AKR1C1, HGF, TUSC2, CXCL9, ZNF516

Gene list: Human Papilloma Virus Infection
A viral infectious disease that has_material_basis_in human papillomaviruses, which establish productive infections only in the stratified epithelium of the skin or mucous membranes. These viruses cause warts and sometimes tumors. They are transmitted_by sexual contact. (Experimental Factor Ontology, EFO_0001668)
Link: https://www.disgenet.org/browser/0/1/0/C0343641
